negative regulation of respiratory burst involved in inflammatory response
Canis lupus familiaris, Gene Ontology annotations

Any process that decreases the rate, frequency or extent of a phase of elevated metabolic activity, during which oxygen consumption increases made as a defense response ; this leads to the production, by an NADH dependent system, of hydrogen peroxide (H2O2), superoxide anions and hydroxyl radicals.

Identifier: GO:0060266
Parent terms: is a negative regulation of immune effector process; is a negative regulation of innate immune response; is a negative regulation of inflammatory response; is a negative regulation of multicellular organismal process; is a regulation of respiratory burst involved in inflammatory response; is a negative regulation of respiratory burst; is a regulation of cell development
Regulates: negatively regulates respiratory burst involved in inflammatory response
Aspect: biological process
Evidence codes: IEA electronic annotation

Genes annotated directly (1):
- INS (insulin): involved in, IEA
